Organism: Mus musculus
Source: Gene Ontology annotations
Aspect: cellular component
Evidence codes: EXP inferred from experiment; IBA biological aspect of ancestor; IDA direct assay; IEA electronic annotation; IMP mutant phenotype; ISO sequence orthology; ISS sequence or structural similarity; NAS non-traceable author statement

Genes annotated directly (27):
- 2510002D24Rik (RIKEN cDNA 2510002D24 gene): located in, IDA PMID:35771867; IEA
- Ache (acetylcholinesterase): is active in, ISO
- Adgrb3 (adhesion G protein-coupled receptor B3): is active in, IBA | located in, IDA (part of cerebellum molecular layer) PMID:25611509
- Apoe (apolipoprotein E): is active in, IEA; ISO
- C1ql1 (complement component 1, q subcomponent-like 1): is active in, IDA (part of cerebellar climbing fiber to Purkinje cell synapse) PMID:25611509; IBA | located in, IDA (part of cerebellum molecular layer) PMID:25611509
- C1ql2 (complement component 1, q subcomponent-like 2): is active in, IDA (part of hippocampal mossy fiber to CA3 synapse) PMID:27133466; IBA
- C1ql3 (C1q-like 3): is active in, IDA (part of hippocampal mossy fiber to CA3 synapse) PMID:27133466; IBA
- C1ql4 (complement component 1, q subcomponent-like 4): is active in, IBA
- C1qtnf3 (C1q and tumor necrosis factor related protein 3): is active in, IBA
- Cbln1 (cerebellin 1 precursor protein): is active in, IDA (part of parallel fiber to Purkinje cell synapse) PMID:19250438; IBA | located in, IEA
- Cbln2 (cerebellin 2 precursor protein): is active in, IDA (part of glutamatergic synapse; part of cerebral cortex) PMID:36205393; IDA (part of glutamatergic synapse; part of hippocampal formation) PMID:36205393; IMP (part of glutamatergic synapse; part of cerebral cortex) PMID:36205393; IMP (part of glutamatergic synapse; part of hippocampal formation) PMID:36205393; 3 more | located in, IEA
- Cbln3 (cerebellin 3 precursor protein): is active in, IDA (part of parallel fiber to Purkinje cell synapse) PMID:17331201; IBA | located in, IEA
- Cbln4 (cerebellin 4 precursor protein): is active in, IDA (part of glutamatergic synapse; part of cerebral cortex) PMID:35544694; IMP (part of glutamatergic synapse; part of cerebral cortex) PMID:35544694; NAS (part of glutamatergic synapse; part of cerebral cortex) PMID:35544694; IBA | located in, IEA
- Cdh8 (cadherin 8): is active in, IBA | located in, IDA (part of spinal cord dorsal horn) PMID:17392463
- Egflam (EGF-like, fibronectin type III and laminin G domains): located in, IDA PMID:18641643; EXP PMID:30282023; IEA
- Lama2 (laminin, alpha 2): is active in, IDA (part of neuromuscular junction) PMID:9396756
- Lama4 (laminin, alpha 4): is active in, IDA (part of neuromuscular junction) PMID:9396756
- Lama5 (laminin, alpha 5): is active in, IDA (part of neuromuscular junction) PMID:9396756
- Lamb2 (laminin, beta 2): is active in, IDA (part of neuromuscular junction) PMID:9396756
- Lamc1 (laminin, gamma 1): is active in, IDA (part of neuromuscular junction) PMID:9396756
- Lgi1 (leucine-rich repeat LGI family, member 1): is active in, IDA (part of glutamatergic synapse; part of hippocampal formation) PMID:20133599
- Lrit1 (leucine-rich repeat, immunoglobulin-like and transmembrane domains 1): is active in, IDA PMID:29590623
- Nlgn1 (neuroligin 1): located in, ISS; IEA; ISO
- Nptx1 (neuronal pentraxin 1): is active in, ISO; IEA
- Nptx2 (neuronal pentraxin 2): is active in, ISO
- Nxph1 (neurexophilin 1): is active in, IDA PMID:24639499; IMP PMID:24639499
- Prss12 (serine protease 12 neurotrypsin (motopsin)): is active in, IBA | located in, IDA PMID:18272678

Genes annotated directly: located in, ISO (6):
- Gria3 (glutamate receptor, ionotropic, AMPA3 (alpha 3))
- Grip1 (glutamate receptor interacting protein 1)
- Dnm3 (dynamin 3)
- Grin2b (glutamate receptor, ionotropic, NMDA2B (epsilon 2))
- Slc1a1 (solute carrier family 1 (neuronal/epithelial high affinity glutamate transporter, system Xag), member 1)
- Grin1 (glutamate receptor, ionotropic, NMDA1 (zeta 1))

GO term: synaptic cleft
The narrow gap that separates the presynaptic and postsynaptic membranes, into which neurotransmitter is released.
Identifier: GO:0043083
Parent terms: is a cellular anatomical structure; part of extracellular region
